Organism: Mus musculus
Source: Gene Ontology annotations
Aspect: molecular function
Evidence codes: IDA direct assay; IEA electronic annotation; ISO sequence orthology

Genes annotated directly (1):
- Mttp: enables, IDA PMID:15897609; IDA PMID:16478722; IDA PMID:33168624; ISO; 1 more

GO term: triglyceride transfer activity
Directly binding to a triglyceride and delivering it either to an acceptor molecule or to a specific location.
Identifier: GO:0140344
Synonyms: triglyceride carrier activity
Parent terms: is a lipid transfer activity
